sensory neuron migration
Mus musculus, Gene Ontology annotations

The orderly movement of a sensory neuron from one site to another.

Identifier: GO:1904937
Parent terms: is a neuron migration
Aspect: biological process
Evidence codes: ISO sequence orthology

Genes annotated directly (1):
- Pax6 (paired box 6): involved in, ISO
